Organism: Rattus norvegicus
Source: Rat Genome Database disease ontology annotations
Evidence codes: ISO sequence orthology

Genes annotated directly (1):
- Mrps7 (mitochondrial ribosomal protein S7): ISO from OMIM; ISO from ClinVar PMID:25741868

Disease: combined oxidative phosphorylation deficiency 34
A combined oxidative phosphorylation deficiency typically characterized by congenital sensorineural deafness, increased serum lactate, and hepatic and renal dysfunction that has material basis in homozygous or compound heterozygous mutation in the MRPS7 gene on chromosome 17q25.1.
Identifier: DOID:0111497
Synonyms: COXPD34; MRPS7-related condition; syndromic sensorineural deafness due to combined oxidative phosphorylation defect; syndromic sensorineural deafness due to COXPD; syndromic sensorineural hearing loss due to COXPD
Parent terms: is a autosomal recessive disease; is a combined oxidative phosphorylation deficiency
